Gene list: Top 797 negative hits from genome-wide CRISPR screen for SARS-CoV-2 for 33 deg C from Schneider et al.
Species: Homo sapiens
Database: Enrichr library COVID-19 Related Gene Sets 2021
Set type: gene sets from coronavirus studies: infection signatures, host interactors and screen hits
Resource: https://maayanlab.cloud/covid19/

Genes (753):
PRX, OXA1L, PDCD11, VDAC1, GFM1, DONSON, GPSM2, ABHD3, TIMELESS, LRRC37A3, SRSF7, WEE1, TBC1D3F, ATOH8, MED30, RBMS1, BRCA1, VSTM2B, NDUFV2, SMG1, ZFYVE26, KANSL1, SSC4D, DDX23, POLR2I,
SLC25A25, OR52K1, TM9SF4, MMP28, SART1, SPRYD4, U2AF1, RPA2, ERCC3, RPL13A, IMP3, ASB8, TVP23C-CDRT4, TRAPPC4, SOD1, SPDYE2B, COPA, SAXO4, POLR3C, LRPPRC, RNF123, CDK1, SLC17A8, ZDHHC12, UBE2I,
TIMM23, RAPGEF4, PRPF19, CDK2AP2, STAC3, SNRPD1, SLC39A7, YIF1A, VPS37C, NKAP, GPR17, RPL10, GOLGA6L1, TOP1, MRPS26, PSMA4, RPS8, MTBP, ATG5, MIB1, SPATC1L, BPTF, PLA2G10, SMNDC1, MRPL51,
BBS1, NUTF2, GOSR2, KPNB1, ESPL1, ZFPM1, NAA20, SLC35B1, SPATA31A5, FAM32A, LPGAT1, CPSF6, TPX2, ATP6V1C1, TSR1, DTX3L, CDCA8, PPM1H, PGA3, RPL27, MEPCE, FAU, RPL18A, CLP1, INSL3,
SAP18, PHB1, NXF1, GINS2, TRAPPC11, AGO3, MMP24, KRTAP4-7, DHH, ARPC5L, RPL10A, RPL11, SPTBN2, POLR2D, TUBA1C, STARD3, EXOSC2, EXOSC4, RSAD1, ACTN2, POLR3B, MRPS30, SMG5, NUP88, MYBL2,
RPL21, TUBG1, TIPIN, RPL7A, RTN4RL2, UQCRB, SKP2, GOLGA8O, NXT1, CHMP5, OR10V1, TUBGCP2, NDUFA2, NGLY1, USP39, GREB1L, MAP3K2, KRTAP4-6, AQR, DHX8, PRP4K, CUL1, ZNF407, CPNE5, BAZ2A,
ARPC3, FGFR4, SP3, NUPR1, EXOSC3, CERS6, PSMB4, TRIB1, PWP2, ATP6V1B2, POU6F1, PGA4, CLNS1A, CDC5L, RBM14, PAQR6, SUOX, CAPSL, ATP6V1E2, LRRC10B, SNRPD3, ATP6AP1, CLCF1, TXN, NOS2,
ATP6V0C, TBX5, SBNO1, POLR2F, TUBGCP5, SPCS2, PLGLB2, LSM8, EIF2B2, DHX16, PTGER4, CENPA, KHDRBS1, CREB1, FOLH1, MAD2L1BP, PSMA2, CDC7, CCS, PRIM1, NUP62, PMF1-BGLAP, ORC6, TUBA1B, PRPF8,
RPS3A, AHCTF1, PCDHB2, TMEM247, OR10A7, NFS1, GOLGA6C, KPNA2, RAN, ARL6IP6, RPL35, USP17L26, GDNF, PTEN, TMEM127, SPTBN5, METAP1, CACTIN, DRAM1, CT47A10, LSM2, FOXA2, RPL36, FBL, URI1,
PRELID1, EGR4, SPDL1, LSM10, IFI35, HINFP, PSMB1, POLR2C, MEN1, SMC3, DCAF13, XAB2, NELFA, TRMT112, MAP1LC3A, SMAGP, CSTF3, SNRPD2, DHX37, ATP6V0B, EIF4A3, PHB2, AFG3L2, USP17L29, EXOSC9,
RPL6, OR5AS1, LSM4, VPS25, AGXT2, TUBGCP3, MRPS25, VMA12, RPL23A, PLK4, KRTAP4-5, PSMG3, RBBP5, MCM3AP, ZBTB3, GINS3, MDK, MASP1, PFKFB4, SYMPK, CCT7, SPAG9, CENPI, NUTM2G, PPIAL4D,
NUDC, RFC2, GINS4, GSTP1, SF3B4, IGHMBP2, SRGAP2C, PLAT, EXOSC8, LMBR1L, SACM1L, PSMA6, CCDC174, IFITM3, RPAP2, IPO4, ARPC1A, CENPL, VPS13D, DDX27, ZNF221, GOLGA6L10, USP17L30, HSPD1, MRPL17,
HAUS8, PSMB7, THOC2, LRP1, FAP, DDX54, CHAF1A, SDE2, DBX2, NSA2, POLA1, AGAP2, BET1, PRC1, RGPD2, REV3L, PMPCB, DDX49, WDR5, HSPA9, EPC2, TREX2, NDUFA9, MBLAC1, RPS27,
VTA1, GOLGA8H, TBC1D3B, OIP5, PRPF38B, DNAJC17, SCFD1, CELA1, SPDYE6, NLE1, NUS1, VPS28, MUC12, NDUFS1, PSMC4, SNRPF, TP53RK, ZNHIT2, BCL2L11, COPB2, KAT8, GRPEL1, SLC7A6OS, GNL3L, CTNNBL1,
CDC27, PCBP1, MST1R, MPHOSPH10, PAIP1, AURKB, HSPA5, RNF121, NCF1, UQCC3, NTRK2, NSF, EIF3CL, RACGAP1, KRT31, BAG1, TMX2, RPLP2, SLU7, TAF1C, PTRH1, GPS1, ZNF326, RABAC1, CHMP3,
UNG, MRPL11, PRPF38A, ZP1, PACS1, HAUS4, TRAIP, WDR11, SSRP1, POLD2, SEC16A, RPL23, MATN4, COPS2, PXMP2, FAM89B, MSS51, DYNC1H1, UBE2N, AGAP5, CNOT3, NSL1, UBE2L6, DCTN5, RHBDD2,
IRF2BP1, ACTL10, PKM, ANKLE2, NFYB, TOMM34, LRRC37A, DYNLL1, RPL8, UMAD1, NT5C, HOXD12, RNF40, BUD31, RPS18, AAMP, FAM222B, PSMA7, HAUS5, CIZ1, METAP1D, ORC1, GADD45GIP1, CABP4, RBMX,
SEC61B, CCDC80, POLR3H, TAX1BP1, RUVBL1, ZNF559-ZNF177, CYC1, EXOSC6, THAP1, HMGA1, HCFC1, PSMD6, PREB, TRRAP, HAUS6, P4HB, CEP192, TADA2A, SRSF1, HNRNPU, ORM1, DHX9, PRLR, MCM7, PAXBP1,
EIF2S3, BRI3, ELL, RPL18, HSPE1, SRRT, INCENP, ECD, USP17L11, ICE1, TNPO3, ABHD15, URB2, RANGAP1, CCNK, ALG11, IGBP1, ZZZ3, YPEL4, CLSPN, NDUFB8, PPM1A, SPATA24, POLR2J, ANAPC2,
FLCN, SNRPA1, ZFP91, POLR2H, ZBTB39, PELI3, PPP1CB, HHEX, DDX52, TUT1, PC, CTR9, GAGE2B, RPAP3, RPL31, TBX10, SNRPG, CCT6A, UBAP1, FTH1, GAR1, RPSA, ITGA2B, LRRN4, COCH,
RPA1, BAMBI, NAPA, KSR1, POLR1A, UBL5, GCLC, TMEM132A, FAM171A2, RILPL2, ZNF75A, MRPL50, FADD, LUC7L3, WDR3, GRB2, NR2F1, SLX1B, NBPF8, GBF1, PRPF6, PSMC5, URB1, PHF5A, BTNL10P,
SRSF6, EXOSC5, CDK5RAP3, BIRC5, PPP6R3, TICRR, FADS1, POLD1, ARL6IP4, TXNL4B, ZNF236, PLBD2, DDX39B, MOSPD2, GNL3, NCAPD2, EIF3E, RBM19, OR5M8, UBA1, CATSPER1, ZCCHC9, CRACR2B, RRP1, RPL34,
WDR46, BCAR1, MCM6, TDRD6, RBM39, TEX10, ANAPC5, CDT1, BUB1B, SNW1, THOC1, OR4F29, CCDC86, WWP1, PRMT1, PPIAL4G, DAGLA, CHEK1, DTD2, RPS14, RPRML, TAGLN3, PSMD3, ANKRD13D, NPLOC4,
DUSP11, MMS22L, RBBP8, CSTB, ZNG1E, MCM3, SNF8, BCDIN3D, MXRA7, NEDD8, PTMA, MMADHC, SRSF2, EIF1AX, OR10AD1, GAGE12C, KRTAP4-9, XPO1, SNRNP25, PNN, RAB40B, PPIAL4E, AGAP4, BPIFB1, GPX4,
SYNRG, ZNF408, SYT12, PSMC2, POMZP3, CT47A6, NFYA, WDR1, PLSCR1, BLTP3B, PSMC1, BCL2L1, CENPK, SMC2, RPS6, UQCRQ, FAIM2, GPR152, NOP58, PCNA, CHERP, CRYGC, UNC93B1, FAABTP, SAP30BP,
THOC3, RPL37, HK2, EIF2B5, HOXA5, RMND5A, DNAJC9, LETM1, TCF25, CAMLG, SMARCD1, TIMM10, PGM2L1, TPH1, SCGB2A1, KLB, NEDD1, SNRNP200, TCIRG1, SRSF3, SF3B2, CS, DAZAP2, CCDC141, CABP2,
NECAP1, SEPSECS, RBM4, PRIM2, PCID2, COQ10B, OBP2A, ACTN3, TSPAN5, RPS11, MKS1, TXNRD1, KDM2A, TMEM116, TMSB10, NRDE2, TOP2A, SF3B3, NOL8, CCNA2, CLEC18C, ANKRD20A1, MCRS1, SDAD1, PRPF4,
STARD3NL, BRD8, RPA3, CDC6, UBE2D3, LRP5, SUPT16H, ADGRF4, CHCHD1, CUL3, NUP205, MRPL12, BTBD18, PPP1R10, HOXD13, XRN2, TRPM3, CRHBP, POLE2, ZNF830, KLHL12, NUBP1, ARMC7, ZNF341, PTPRCAP,
PSMD7, RRN3, OR6C76, AP1G1, RFC3, ATP6V1H, YEATS4, RBM22, RNF113A, SKP1, NUTM2F, SLFN5, EIF2B4, ISY1, SUPT6H, WDR70, KANSL3, DCTN2, RPS20, FTSJ3, KCMF1, GRIN3A, PLD1, TRAPPC5, SMAD7,
GTF2B, PPP1CA, UTP6, SLC35G4, NDUFA6, CHMP6, EIF2S1, USP17L18, C1QTNF4, UTP14A, NUP107, INTS8, AURKA, NAT10, RPS6KB2, TBC1D3H, COPG1, HYPK, LRRC41, NDUFB11, NOC4L, MCL1, TUBA3D, NUP155, GPN2,
CACNB3, SEC13, ARL16
